Organism: Homo sapiens
Source: miEAA, miRTarBase mature

microRNAs (1):
hsa-miR-335-5p

microRNA set: OR8D2
